# FOXC2 (forkhead box C2)

Organism: Homo sapiens
Source: ChEA3 tissue library, upper GI
Content: genes co-expressed with the factor in samples of this tissue

Co-expressed genes (299):
CNTNAP3P5, AL589743.1, RP11-496I2.5, SIGLEC5, KCNJ4, E2F4, CYP27B1, TUBA1C, HCG4P7, MAFA, ULBP2, MYLK2, NBEAP3, FKBP4, ZBTB45P2, NDUFV2P1, TSPEAR, CSAG3, LA16C-60H5.7, IFNWP19, CSAG1, RP11-27I1.4, LY6K, AC093616.4, RP4-669L17.8,
MAZ, RP11-752G15.4, GAPDHS, GPR50, AC093724.2, FAM91A1, KIAA0040, COCH, POLDIP2, RP11-83J16.3, RBAK-RBAKDN, CD101, FADD, FAM91A3P, PHB1P9, NLRP3P1, PCBP2, RIOX1, RAB1B, DUXAP8, CYP4F23P, CPSF1P1, HNRNPA1P7, AC068279.3, TP53TG3D,
DUXAP9, MT1X, KRT8P46, RP11-322E11.6, CYP4F24P, RP11-79P5.3, HNRNPUP1, DPYS, ULK4P2, TUBA3D, CKS1BP3, RP11-274B21.2, SH3BP1, ACTG1P3, HCAR3, CTC-471F3.5, PRDX1P1, ACTG1P10, CDRT15P1, RP11-551L14.8, SPTLC1P1, HSD17B6, RP11-81A22.5, RP11-723O4.3, RNF2P1,
RP11-435F17.3, RP11-262H14.11, KRT18P7, IGHE, CTD-2104P17.1, AC243587.1, HMGN2P5, RP11-346M5.1, TRIM17, ADIRF, ZBTB45P1, PCED1B, TRDC, SPDYE2B, ZBTB32, BMS1P3, LINC03124, HSPA9P1, CACNA1S, ALG1L9P, AC010547.9, RP11-73B2.6, AC012501.3, AC027682.1, SIGLEC17P,
IFITM4P, HPD, RP11-10K17.3, RP11-343C2.9, CTB-75G16.1, NBPF7P, RP11-55J15.2, SLCO4A1, MYH6, IL9RP3, ASS1P1, RP11-741G21.1, DDIT4L, RP11-274B21.13, EIF4BP2, NME1-NME2, RP11-50E11.2, CYP19A1, ZNF705EP, KRT8P47, RP11-495P10.10, CICP16, CDRT15, RPL23AP1, AC010642.2,
LRRC37A15P, XXBAC-BPG181B23.6, RP11-404P21.9, AP002884.2, KCNK4, AC144568.4, CATSPERZ, TUBA3E, SLC25A24P1, RP11-192N10.2, GCSHP3, HNRNPA1P35, TUBB8B, TSSK2, LRRC37A6P, RP5-1065J22.4, ANKRD18EP, RP11-392E22.5, RP11-403P17.5, RP11-618P13.1, SAA2-SAA4, TSSK1B, RP11-104G3.2, XIRP1, MAL2,
FAM90A12, AL450992.6, SPDYE18, ANKRD20A17P, AC018804.6, BMS1P7, UBE2L4, SAA4, PCBP2P1, NT5C1B, NUP210P3, IGKJ3, CYP4F25P, XXBAC-BPG32J3.20, CTD-2547E10.6, RP11-69H7.2, PDZK1P1, SPATA20P1, C5orf67, TPBGL, VWFP1, WHR1B, HSD3BP5, ADAM21, RP11-690I21.3,
TRGV4, RP11-141C7.5, RP11-369J21.13, AQP2, SAA1, OR6E1P, IMPA1P1, ACOT6, PPP1R2P1, CTD-2285G11.1, RP11-303G3.6, RP11-84A14.6, MED28P7, KRTAP5-2, RP11-157L3.6, RP11-403I13.9, FAM25BP, RNY4P13, SIGLEC22P, ZP3RP, RP11-23J9.6, ANTXRLP1, AGAP13P, RP3-511B24.5, HSD3B1,
AC114737.3, TRBV27, AC007272.3, GPR79P, AC004381.8, CLDN34, OR5BK1P, PGBD4P3, CH17-478G19.2, AC131097.4, AP005242.1, RHOBTB2, TRGV2, AC096579.13, NBPF5P, RP11-702H23.2, ANTXRL, NRN1L, LILRA3, SFTA3, RP11-1036E20.7, MT1DP, RP11-15B24.3, AC007389.1, DEFB109B,
RP11-1221G12.2, IGKJ1, LDC1P, CYP4A26P, OR7E28P, AC003958.1, KRT41P, DPPA2P4, RP11-58C22.1, HHATL, RP11-885B4.2, RP11-96A1.4, IGKJ2, LDHAL6B, CTD-2575K13.6, RP11-236F9.2, MYOT, OS9, CTD-2313N18.7, RP11-402G3.3, C3orf85, SNX18P26, YTHDF3, RP3-465N24.5, GS1-259H13.13,
RBMY2BP, PARP4P3, RP11-403I13.4, KRT18P60, BP-2171C21.2, RP11-848G14.2, PRSS51, AC073464.7, REG3G, HCG22, RP11-645C24.4, TMSB4XP6, OR8T1P, MYBPC1, RP11-193F5.4, IGHGP, ST3GAL1P1, HMGN2P36, BEND3P3, TRGV1, OR1H1P, UBE2L2, HMGN2P27, RP11-65N13.6, BMS1P21,
OOSP1, RP11-402G3.5, RP11-119F19.4, SUV39H1, FOXC1, RP5-1173I20.1, AF001550.9, CALML3, ALG1L2, AC055876.1, OR5BT1P, SELENON, RAB40AL, FAM25G, RP11-231I13.2, CYP2G1P, CSPG4P13, IGKJ4, NUS1P2, RBMY2CP, RBMY2DP, PKD1L3, GOLGA8M, AC007228.8
